Organism: Homo sapiens
Source: Harmonizome dataset GO Molecular Function Annotations 2025
Set type: molecular function
Association: gene-molecular function associations from curated gene annotations
Measurement: association by literature curation

Genes (12):
SLC27A2, ACSF3, SLC27A5, ACSL1, ACSS2, AASDH, ACSM2B, ACSM1, ACSS1, ACSM2A, AACS, ACSS3

Gene set: acid-thiol ligase activity
Catalysis of the joining of an acid and a thiol via a carbon-sulfur bond, with the concomitant hydrolysis of the diphosphate bond in ATP or a similar triphosphate. (Gene Ontology, GO_0016878)
Link: http://amigo.geneontology.org/amigo/term/GO:0016878
